# ATP biosynthetic process (GO:0006754)

Organism: Caenorhabditis elegans
Source: WormEnrichr library GO Biological Process GeneRIF Predicted zscore
Set type: genes predicted for the term from their co-expression with genes already linked to it

Genes (200):
zfp-1, let-363, pan-1, wdfy-3, vps-50, cfi-1, hecd-1, unc-83, K09F5.6, lrk-1, mtm-5, egl-15, aex-3, jac-1, tag-151, kcc-2, lst-6, epg-5, vav-1, igdb-2, let-805, dpy-21, arrd-25, plc-1, sca-1,
egl-10, F54B3.1, snx-13, apa-2, dep-1, dip-2, ssl-1, mrp-1, daf-8, ten-1, tom-1, pqn-80, fbn-1, Y64G10A.7, unc-103, F32B5.7, shn-1, pxn-2, let-526, lrp-2, grk-1, hda-4, unc-73, F59E12.6, rbc-2,
grk-2, mgl-2, cst-2, sax-3, unc-70, pezo-1, rig-4, cdh-1, bam-2, pry-1, T24B8.7, pqn-41, nhr-119, ebax-1, frm-1, mpz-1, K05F1.6, rpm-1, cls-3, unc-13, tbc-11, igcm-1, lin-17, unc-79, mig-38,
afd-1, sdc-3, htt-1, sma-9, sel-2, sax-7, sup-37, qui-1, unc-82, pat-3, R04E5.8, cbp-1, pac-1, ppk-3, AC8.10, gap-1, jph-1, frm-5.1, che-3, pitp-1, C06B8.7, dig-1, ace-2, dre-1, myrf-2,
frm-3, egl-19, din-1, pek-1, unc-80, magi-1, unc-10, nsy-1, gbb-1, tank-1, attf-4, pld-1, fasn-1, prp-8, ZC506.1, C14B9.2, lam-1, fln-2, unc-26, frm-7, F39C12.1, Y32H12A.8, baz-2, F46H5.4, ptp-3,
twk-2, chd-3, klp-4, trr-1, zoo-1, F13D2.1, cdh-4, set-16, tub-2, lin-14, rbc-1, dgk-1, tmc-1, C36B1.9, dys-1, unc-44, lin-2, egl-2, nlr-1, gon-2, lam-2, T28C6.7, elks-1, vps-11, gck-4,
ZC190.4, bug-1, chd-7, C09F9.2, egl-8, F28C1.3, mrp-2, unc-33, let-765, gei-8, hgap-2, daf-1, mrck-1, vps-13D, frl-1, unc-31, dpy-22, sor-1, lin-59, ptrn-1, unc-104, daf-15, vab-10, ncx-3, uggt-1,
AC8.3, M02E1.1, spc-1, tftc-1, dnbp-1, acy-3, plx-1, mca-3, ubr-4, ncx-2, daf-2, gon-1, slo-1, unc-16, unc-2, T23F2.2, clc-8, camt-1, syd-2, pkn-1, sma-1, lrp-1, unc-68, epi-1, tol-1
